response to follicle-stimulating hormone
Macaca mulatta, Gene Ontology annotations

Any process that results in a change in state or activity of a cell or an organism (in terms of movement, secretion, enzyme production, gene expression, etc.) as a result of a follicle-stimulating hormone stimulus.

Identifier: GO:0032354
Synonyms: response to follicle stimulating hormone stimulus; response to follicle-stimulating hormone stimulus; response to FSH stimulus
Parent terms: is a response to gonadotropin
Child terms with annotated genes: cellular response to follicle-stimulating hormone stimulus (4)
Aspect: biological process
Evidence codes: IEA electronic annotation

Genes annotated directly (1):
- TGFBR3 (transforming growth factor beta receptor 3): involved in, IEA

Further genes annotated to more specific terms (4):
EDN1, EDNRA, FSHR, NOTCH1
